naris
Danio rerio, Alliance of Genome Resources curated wild-type expression

External openings to the nasal cavity.

Identifier: ZFA:0000550
Synonyms: nares; nostril
Parent terms: is a anatomical entity; is a surface structure; part of peripheral olfactory organ; part of head
Aspect: zebrafish anatomy

Genes expressed here (4):
- bdnf (brain derived neurotrophic factor): (Larval:Protruding-mouth, RNA in situ) PMID:36505516; (Hatching:Long-pec, RNA in situ) PMID:36505516
- glulc (glutamate-ammonia ligase (glutamine synthase) c): (Larval:Protruding-mouth, RNA in situ) PMID:30199544; (Larval:Day 5, RNA in situ) PMID:30199544; 2 more
- irf6 (interferon regulatory factor 6): (Larval:Day 5, RNA in situ) PMID:15939375
- loxhd1b (lipoxygenase homology PLAT domains 1b): (Hatching:Long-pec, RT-PCR) PMID:36505516; (Larval:Protruding-mouth, RT-PCR) PMID:36505516; 1 more
